Organism: Danio rerio
Source: ZFIN single-gene phenotypes, by affected structure or process
Aspect: zebrafish anatomy

Genes whose perturbation gives this phenotype (46):
- si:ch211-185a18.2 (si:ch211-185a18.2): (hemorrhagic) si:ch211-185a18.2<i264/+>; si:ch211-185a18.2<i265>; si:ch211-185a18.2<i262/+> ZDB-PUB-111114-3
- notch3 (notch receptor 3): (mural cell decreased amount) notch3<fh332/fh332>; ncv1Tg; ncv22Tg ZDB-PUB-190116-4
- slc16a2 (solute carrier family 16 member 2): (malformed) s843Tg + MO3-slc16a2 ZDB-PUB-140513-223
- acvrl1 (activin A receptor like type 1): (malformed) zf531Tg + MO3-acvrl1 ZDB-PUB-140724-6
- nrp1a (neuropilin 1a): (broken) WT + MO4-tp53 + MO8-nrp1a ZDB-PUB-170214-76; (broken) WT + MO2-nrp1a + MO4-tp53 ZDB-PUB-170214-76
- gmds (GDP-mannose 4,6-dehydratase): (hemorrhagic) gmds<nfl2/nfl2> (AB) ZDB-PUB-210818-1; (mislocalised) AB + MO2-gmds ZDB-PUB-210818-1; (hemorrhagic) AB + MO2-gmds ZDB-PUB-210818-1; 1 more
- smad9 (SMAD family member 9): (lacks parts or has fewer parts of type central artery) zf531Tg + MO1-smad9 ZDB-PUB-180531-12
- vps28 (VPS28 subunit of ESCRT-I): (endosome decreased amount) vps28<zf3789/zf3789> ZDB-PUB-220326-8; (multivesicular body decreased amount) vps28<zf3789/zf3789> ZDB-PUB-220326-8
- tnfrsf21 (tumor necrosis factor receptor superfamily, member 21): (has fewer parts of type central artery) s843Tg + MO1-tnfrsf21 ZDB-PUB-120223-2; (increased permeability) s843Tg + MO2-tnfrsf21 ZDB-PUB-120223-2; (increased permeability) s843Tg + MO1-tnfrsf21 ZDB-PUB-120223-2; 1 more
- pald1b (phosphatase domain containing paladin 1b): (increased permeability) s843Tg + MO1-pald1b ZDB-PUB-120223-2
- rnf213a (ring finger protein 213a): (aggregated) rnf213a<zf1060/zf1060>; sd2Tg; zf531Tg ZDB-PUB-200422-31; (morphology) rnf213a<zf1060/zf1060>; sd2Tg; zf531Tg ZDB-PUB-200422-31; (morphology) rnf213a<zf1061/zf1061>; sd2Tg; zf531Tg ZDB-PUB-200422-31; 1 more
- foxf2b (forkhead box F2b): (pericyte decreased amount) foxf2b<ca22/ca22> ZDB-PUB-160414-13; (vascular smooth muscle decreased amount) foxf2b<ca22/ca22>; ca7Tg ZDB-PUB-160414-13; (pericyte decreased amount) foxf2b<ca23/ca23> ZDB-PUB-160414-13; 3 more
- tars1 (threonyl-tRNA synthetase 1): (increased branchiness) tars1<cq16/cq16>; s843Tg (AB) ZDB-PUB-160320-9
- tnnt2a (troponin T type 2a (cardiac)): (hemorrhagic) WT + MO1-tnnt2a ZDB-PUB-130213-4
- pak2a (p21 protein (Cdc42/Rac)-activated kinase 2a): (fragile) pak2a<mi149/mi149> ZDB-PUB-070827-24; (fragile) WT + MO1-pak2a ZDB-PUB-070827-24; (fragile) s843Tg; sd2Tg + MO1-pak2a ZDB-PUB-070827-24
- pdgfrb (platelet-derived growth factor receptor, beta polypeptide): (pericyte decreased amount) pdgfrb<ion33dTg/ion33dTg>; c369Tg/c369Tg; um13Tg/um13Tg ZDB-PUB-240105-21; (lacks parts or has fewer parts of type vascular associated smooth muscle cell) pdgfrb<um148/um148>; ca8Tg; y1Tg ZDB-PUB-210728-39; (decreased volume) pdgfrb<um148/um148>; ncv22Tg; s896Tg ZDB-PUB-210728-39; 3 more
- ilk (integrin linked kinase): (epithelium decreased thickness) ilk<hu801/hu801> ZDB-PUB-070806-6; (broken) ilk<hu801/hu801> ZDB-PUB-070806-6; (dilated) ilk<hu801/hu801> ZDB-PUB-070806-6
- spock1 (SPARC (osteonectin), cwcv and kazal like domains proteoglycan 1): (blood vessel endothelial cell has extra parts of type blood vessel endothelial cell cytoplasmic vesicle) spock1<hm41/hm41> ZDB-PUB-230713-39; (increased permeability) spock1<hm41/hm41>; s896Tg ZDB-PUB-230713-39; (increased permeability) spock1<hm43/hm43>; sj3Tg ZDB-PUB-230713-39; 3 more
- unm_sj196: (decreased amount) unm_sj196<sj196/sj196>; sj1Tg; y1Tg ZDB-PUB-170404-17
- nme2b.1 (NME/NM23 nucleoside diphosphate kinase 2b, tandem duplicate 1): (malformed) y1Tg + MO2-nme2b.1 ZDB-PUB-140826-13
- notch2 (notch receptor 2): (mural cell decreased amount) ncv1Tg; ncv22Tg + MO2-notch2 ZDB-PUB-190116-4
- foxc1a (forkhead box C1a): (lacks all parts of type central artery) foxc1a<mw711/mw711>; y1Tg ZDB-PUB-200729-7
- vegfba (vascular endothelial growth factor Ba): (morphology) y1Tg + MO2-vegfba ZDB-PUB-151021-9; (morphology) y1Tg + MO1-vegfba ZDB-PUB-151021-9
- sars1 (seryl-tRNA synthetase 1): (branched) sars1<s277/s277>; s843Tg ZDB-PUB-090511-23
- nrp1b (neuropilin 1b): (morphology) y1Tg + MO1-nrp1b ZDB-PUB-151021-9
- git1 (GIT ArfGAP 1): (has fewer parts of type central artery) la116Tg + MO2-git1 ZDB-PUB-120727-28; (broken) TL + MO1-git1 ZDB-PUB-120727-28; (broken) TL + MO2-git1 ZDB-PUB-120727-28
- aimp1a (aminoacyl tRNA synthetase complex interacting multifunctional protein 1a): (morphology) s843Tg + MO1-aimp1a ZDB-PUB-211207-27
- arhgef7b (Rho guanine nucleotide exchange factor 7b): (increased fragility) arhgef7b<f40a/f40a>; s843Tg ZDB-PUB-170206-16; (structure) arhgef7b<f40a/f40a>; s843Tg ZDB-PUB-170206-16; (structure) arhgef7b<f40a/f40a> ZDB-PUB-170206-16; 2 more
- itgb8 (integrin subunit beta 8): (broken) WT + MO3-itgb8 + MO4-tp53 ZDB-PUB-170214-76; (broken) TL + MO1-itgb8 ZDB-PUB-120727-28; (broken) TL + MO2-itgb8 ZDB-PUB-120727-28; 1 more
- unm_sj44: (decreased amount) unm_sj44<sj44/sj44>; sj1Tg; y1Tg ZDB-PUB-170404-17
- gbf1 (golgi brefeldin A resistant guanine nucleotide exchange factor 1): (hemorrhagic) WT + MO1-gbf1 ZDB-PUB-161224-23; (hemorrhagic) gbf1<tsu3994/tsu3994>; s843Tg; sd2Tg ZDB-PUB-161224-23; (hemorrhagic) gbf1<tsucd7/+>; gbf1<tsuci20/+> ZDB-PUB-161224-23; 3 more
- tnfrsf19 (tumor necrosis factor receptor superfamily, member 19): (has fewer parts of type central artery) s843Tg + MO2-tnfrsf19 ZDB-PUB-120223-2; (increased permeability) s843Tg + MO2-tnfrsf19 ZDB-PUB-120223-2
- ccm2 (CCM2 scaffold protein): (morphology) y1Tg + CRISPR1-ccm2 + CRISPR2-ccm2 + CRISPR3-ccm2 + CRISPR4-ccm2 ZDB-PUB-210521-4; (dilated) y1Tg + CRISPR1-ccm2 + CRISPR2-ccm2 + CRISPR3-ccm2 + CRISPR4-ccm2 ZDB-PUB-210521-4
- adgra2 (adhesion G protein-coupled receptor A2): (absent) adgra2<s984/s984>; s843Tg ZDB-PUB-150609-10; (decreased amount) adgra2<sj22/sj22>; sj1Tg; y1Tg ZDB-PUB-170404-17
- appb (amyloid beta precursor protein b): (has fewer parts of type central artery) s843Tg + MO2-appb ZDB-PUB-120223-2
- fcsk (fucose kinase): (hemorrhagic) AB + MO1-fcsk + MO4-tp53 ZDB-PUB-210818-1
- cdh5 (cadherin 5): (angiogenic sprout fusion process quality) cdh5<ubs8/ubs8>; mu240Tg ZDB-PUB-181219-1
- ubiad1 (UbiA prenyltransferase domain containing 1): (hemorrhagic) ubiad1<s847/s847> ZDB-PUB-130213-4; (hemorrhagic) ubiad1<bns31131/bns31131> ZDB-PUB-130213-4; (hemorrhagic) ubiad1<s847/s847>; s843Tg ZDB-PUB-130213-4
- dre-mir-132-1 (microRNA 132-1): (decreased amount) s843Tg + MO1-dre-mir-132-1 ZDB-PUB-170422-7
- itgav (integrin subunit alpha V): (broken) TL + MO4-itgav ZDB-PUB-120727-28; (broken) TL + MO5-itgav ZDB-PUB-120727-28
- mfsd2aa (MFSD2 lysolipid transporter A, lysophospholipid a): (has extra parts of type blood vessel endothelium vesicle) mfsd2aa<hm37/hm37> ZDB-PUB-190821-6
- slc2a3a (solute carrier family 2 member 3a): (decreased functionality) WT + MO1-slc2a3a ZDB-PUB-110110-4
- reck (reversion-inducing-cysteine-rich protein with kazal motifs): (lacks all parts of type central artery) reck<y72/y72>; s896Tg; y1Tg ZDB-PUB-151216-18; (absent) s843Tg + MO1-reck ZDB-PUB-150609-10; (lacks parts or has fewer parts of type central artery) reck<y72/y72>; ia4Tg; s896Tg ZDB-PUB-151216-18; 2 more
- vhl (von Hippel-Lindau tumor suppressor): (morphology) vhl<hu2117/hu2117>; y1Tg ZDB-PUB-150414-6
- klf6a (KLF transcription factor 6a): (hemorrhagic) klf6a<ioz102/ioz102>; s843Tg; sd2Tg ZDB-PUB-170815-11
- fgf8a (fibroblast growth factor 8a): (dorsal region absent) fgf8a<ti282a/ti282a> ZDB-PUB-000104-3

Further genes annotated to more specific terms (48):
nup98, cxcl12b, gmnc, unm_zf627, f2r, plvapb, dld, tspan5b, ikbkb, katnb1, kdrl, pdgfba, nkx3-1, itgb1b, unm_zf634, eif4e2, krit1, unm_zf635, cds2, notch1a, adcyap1r1a, kmt2d, unm_zf631, sart1, scg2b,
unm_zf630, hmga2, sulf1, hars, unm_zf629, unm_zf636, f3a, unm_zf628, dyrk1aa, unm_zf632, yap1, foxj1b, ephb4a, pld1a, wt1a, rspo1, grik5, notch1b, esama, cxcr4a, apoeb, vegfaa, ccdc57

Phenotype: brain vasculature
Is an interconnected tubular multi-tissue structure that contains fluid that is actively transported around the brain.
Identifier: ZFA:0000099
Parent terms: is a anatomical entity; is a cranial vasculature; part of brain
Child terms with annotated genes: choroid plexus (18); central artery (44); posterior cerebral vein (2); dorsal longitudinal vein (3); hypophyseal capillary (1)
